GNF-PF-4283
Homo sapiens, DGIdb

Targets (8):
- TSHR (thyroid stimulating hormone receptor): DTC
- BAZ2B (bromodomain adjacent to zinc finger domain 2B): DTC
- MAPT (microtubule associated protein tau): DTC
- ALDH1A1 (aldehyde dehydrogenase 1 family member A1): DTC
- HSD17B10 (hydroxysteroid 17-beta dehydrogenase 10): DTC
- GMNN (geminin DNA replication inhibitor): DTC
- KDM4A (lysine demethylase 4A): DTC
- CBX1 (chromobox 1): DTC
